# PD092574

Organism: Homo sapiens
Source: Probes & Drugs

Targets (4):
- ADRA1A (adrenoceptor alpha 1A): biochemical pActivity 8.18
- ADRA1B (adrenoceptor alpha 1B): biochemical pActivity 6.72
- ADRA1D (adrenoceptor alpha 1D): biochemical pActivity 8.07
- DRD2 (dopamine receptor D2): biochemical pActivity 8.3
